Organism: Danio rerio
Source: FishEnrichr library GO Biological Process 2018
Set type: genes annotated to a Gene Ontology biological process

Genes (10):
ccna2, cdc25b, cdc25d, ensaa, fbxl15, fbxl18, kdm8, mastl, si:ch211-214j8, skp2

Gene list: G2/M transition of mitotic cell cycle (GO:0000086)
